Curated Gene Ontology annotations of one organism (part 5 of 10)
Evidence codes: EXP inferred from experiment; IC inferred by curator; IDA direct assay; IEP expression pattern; IGC genomic context; IGI genetic interaction; IMP mutant phenotype; IPI physical interaction; ISA sequence alignment; ISM sequence model; ISO sequence orthology; ISS sequence or structural similarity; NAS non-traceable author statement; ND no data; RCA reviewed computational analysis; TAS traceable author statement

protein import into peroxisome matrix, docking (biological process, GO:0016560)
- ANIA_10610 (Peroxisomal membrane protein PEX14): acts upstream of or within, ISO PMID:16978390
- ANIA_01511: acts upstream of or within, ISO PMID:16978390

protein import into peroxisome membrane (biological process, GO:0045046)
- ANIA_04899: acts upstream of or within, ISO PMID:16978390

protein neddylation (biological process, GO:0045116)
- rri1: acts upstream of or within, IMP PMID:22329854
- ANIA_06179 (Ubiquitin-like domain-containing protein): acts upstream of or within, IMP PMID:22329854

protein processing (biological process, GO:0016485)
- ANIA_03583: acts upstream of or within, IDA PMID:19129662; acts upstream of or within, IMP PMID:19129662

protein sumoylation (biological process, GO:0016925)
- ANIA_04399 (SUMO-conjugating enzyme UBC9): acts upstream of or within, IMP PMID:24279728
- ANIA_02450 (Ubiquitin-like activating enzyme (UbaB), putative (AFU_orthologue AFUA_6G10510)): acts upstream of or within, IMP PMID:24279728
- sumO: acts upstream of or within, ISA PMID:18262811
- ANIA_10822 (SUMO ligase SizA, putative (AFU_orthologue AFUA_6G05240)): acts upstream of or within, IMP PMID:24279728

protein targeting to peroxisome (biological process, GO:0006625)
- ANIA_00880: acts upstream of or within, IMP PMID:18245820
- ANIA_02925: acts upstream of or within, IMP PMID:18245820
- ANIA_01511: acts upstream of or within, IMP PMID:18245820

protein targeting to vacuole (biological process, GO:0006623)
- ANIA_03842: acts upstream of or within, IMP PMID:20534811

protein transport to vacuole involved in ubiquitin-dependent protein catabolic process via the multivesicular body sorting pathway (biological process, GO:0043328)
- hulA (E3 ubiquitin-protein ligase RSP5): involved in, IDA PMID:20002879

protein ubiquitination (biological process, GO:0016567)
- ANIA_00056 (LDB19 N-terminal domain-containing protein): acts upstream of or within, IMP PMID:23490137
- hulA: acts upstream of or within, IMP PMID:23490137; involved in, IDA PMID:20002879

proteolysis (biological process, GO:0006508)
- cym1: involved in, ISS

proton motive force-driven ATP synthesis (biological process, GO:0015986)
- atp8 (ATP synthase protein 8): acts upstream of or within, ISO PMID:7945306; acts upstream of or within, IGI with SGD:S000007267 PMID:7945306

proton transmembrane transport (biological process, GO:1902600)
- ANIA_04859 (Plasma membrane ATPase): acts upstream of or within, ISA PMID:9680959

purine nucleobase biosynthetic process (biological process, GO:0009113)
- ANIA_03626 (Phosphoribosylaminoimidazole carboxylase): acts upstream of or within, IMP PMID:14732264

purine nucleobase catabolic process (biological process, GO:0006145)
- hxA (Xanthine dehydrogenase): acts upstream of or within, IDA PMID:363427; acts upstream of or within, IMP PMID:5680610; acts upstream of or within, IMP PMID:21419234
- uaZ (Uricase): acts upstream of or within, IMP PMID:5680611; acts upstream of or within, IMP PMID:5832832; acts upstream of or within, IMP PMID:5680610
- ANIA_04603 (allantoinase): acts upstream of or within, IMP PMID:5680610; acts upstream of or within, IMP PMID:21419234
- aah1: acts upstream of or within, IEP PMID:18055231
- uaY (Positive regulator of purine utilization): acts upstream of or within, IMP PMID:5832832; acts upstream of or within, IMP PMID:5680610

purine nucleobase transport (biological process, GO:0006863)
- uapC (Purine permease): acts upstream of or within, IGI with AspGD:ASPL0000004721, AspGD:ASPL0000029752 PMID:7721763; acts upstream of or within, IMP PMID:7721763
- fcyB (Purine-cytosine permease fcyB): acts upstream of or within, IDA PMID:18384518
- azgA: acts upstream of or within, IMP PMID:14597637

pyridoxine biosynthetic process (biological process, GO:0008615)
- pyroA (Pyridoxal 5'-phosphate synthase subunit pyroA): acts upstream of or within, IMP PMID:10438537; acts upstream of or within, IMP PMID:14732264; acts upstream of or within, IMP PMID:13040135

pyrimidine nucleotide biosynthetic process (biological process, GO:0006221)
- ANIA_10131: acts upstream of or within, IMP PMID:14732264

pyruvate catabolic process (biological process, GO:0042867)
- ANIA_05162: acts upstream of or within, IMP PMID:321417
- ANIA_06708 (Acetyltransferase component of pyruvate dehydrogenase complex): acts upstream of or within, IMP PMID:321417

pyruvate decarboxylation to acetyl-CoA (biological process, GO:0006086)
- ANIA_09403 (Pyruvate dehydrogenase E1 component subunit beta): involved in, IMP PMID:7028719

quinate catabolic process (biological process, GO:0019631)
- qutE (Catabolic 3-dehydroquinase): acts upstream of or within, IMP PMID:3916726
- qutB (Quinate dehydrogenase): acts upstream of or within, IDA PMID:7049157; acts upstream of or within, IMP PMID:7049157; acts upstream of or within, IMP PMID:3916726
- qutA: acts upstream of or within, IMP PMID:7049157; acts upstream of or within, IMP PMID:8704987
- qutR: acts upstream of or within, IMP PMID:8704987

rRNA processing (biological process, GO:0006364)
- grc3 (Polynucleotide 5'-hydroxyl-kinase grc3): involved in, ISS

reactive oxygen species metabolic process (biological process, GO:0072593)
- ANIA_05457: acts upstream of or within, IMP PMID:14622412

regulation of DNA-templated transcription (biological process, GO:0006355)
- ANIA_04034: acts upstream of or within, IMP PMID:9490049
- ANIA_02016 (Zn(2)-C6 fungal-type domain-containing protein): acts upstream of or within, IDA PMID:11318101; acts upstream of or within, IMP PMID:11318101
- abaA: acts upstream of or within, IDA PMID:8139553
- ANIA_05218 (BZIP domain-containing protein): acts upstream of or within, IMP PMID:25391366
- uaY: acts upstream of or within, IMP PMID:7729421; acts upstream of or within, IMP PMID:9218768

regulation of actomyosin contractile ring contraction (biological process, GO:0031991)
- ANIA_00113: acts upstream of or within, IMP PMID:20176976
- rhoC: acts upstream of or within, IMP PMID:20176976

regulation of arginine catabolic process (biological process, GO:1900081)
- areA: acts upstream of or within, IMP PMID:62492
- ANIA_00202: involved in, IMP PMID:11810230

regulation of ascospore formation (biological process, GO:0034307)
- ANIA_00988: acts upstream of or within, IMP PMID:23516554

regulation of asexual sporulation resulting in formation of a cellular spore (biological process, GO:0043943)
- flbE: acts upstream of or within, IMP PMID:20817115
- velC (Sexual development regulator velC): acts upstream of or within, IMP PMID:24587098

regulation of carbohydrate metabolic process (biological process, GO:0006109)
- ANIA_04034: acts upstream of or within, IMP PMID:9858535
- ANIA_06492: acts upstream of or within, IMP PMID:9858535

regulation of carbon utilization (biological process, GO:0043609)
- ANIA_10550: acts upstream of or within, IMP PMID:26580075
- AN0388: acts upstream of or within, IMP PMID:26580075
- creA: acts upstream of or within, IMP PMID:12920487; acts upstream of or within, IMP PMID:15158274

regulation of cell cycle (biological process, GO:0051726)
- camA (Calmodulin): acts upstream of or within, IMP PMID:1584213

regulation of cell shape (biological process, GO:0008360)
- teaR: acts upstream of or within, IMP PMID:18003978
- teaA: acts upstream of or within, IMP PMID:18003978

regulation of cleistothecium development (biological process, GO:0070796)
- ANIA_00988: acts upstream of or within, IMP PMID:23516554

regulation of conidiophore development (biological process, GO:0070793)
- ANIA_00988: acts upstream of or within, IMP PMID:23516554

regulation of conidium formation (biological process, GO:0075306)
- srrA: acts upstream of or within, IMP PMID:17630329
- ANIA_08261: acts upstream of or within, IMP PMID:9670015
- tmpA: acts upstream of or within, IMP PMID:16420356
- rasA: acts upstream of or within, IMP PMID:8035812
- tcsA: acts upstream of or within, IMP PMID:10905426
- flbA: acts upstream of or within, IMP PMID:7830576
- sskA: acts upstream of or within, IMP PMID:17630329
- flbC: acts upstream of or within, IMP PMID:20624219
- fadA: acts upstream of or within, IGI with AspGD:ASPL0000002124 PMID:8895563; acts upstream of or within, IMP PMID:8895563
- gpgA: acts upstream of or within, IMP PMID:15944346

regulation of fungal-type cell wall (1->3)-alpha-glucan biosynthetic process (biological process, GO:0070610)
- ANIA_08846 (Knr4/Smi1-like domain-containing protein): acts upstream of or within, RCA PMID:19585695
- rhoA: acts upstream of or within, RCA PMID:19585695

regulation of gene expression (biological process, GO:0010468)
- areA: acts upstream of or within, IMP PMID:8226863; acts upstream of or within, IMP PMID:7876088
- uaY: acts upstream of or within, IMP PMID:8226863; acts upstream of or within, IMP PMID:7876088; acts upstream of or within, IMP PMID:8226862

regulation of microtubule cytoskeleton organization (biological process, GO:0070507)
- kipA: acts upstream of or within, IMP PMID:15563609
- teaA: acts upstream of or within, IMP PMID:18003978

regulation of microtubule polymerization or depolymerization (biological process, GO:0031110)
- alpA: acts upstream of or within, IMP PMID:17237365

regulation of mitotic cell cycle (biological process, GO:0007346)
- ANIA_06145 (Peptidyl-prolyl cis-trans isomerase): acts upstream of or within, IMP PMID:15178679

regulation of nitrogen utilization (biological process, GO:0006808)
- areA: acts upstream of or within, IMP PMID:5475570; acts upstream of or within, IMP PMID:4591376; acts upstream of or within, IMP PMID:4590271
- nirA: acts upstream of or within, IEP PMID:11972792; acts upstream of or within, IMP PMID:347305
- nmrA: involved in, IMP PMID:9537404

regulation of nuclear division (biological process, GO:0051783)
- ANIA_03065 (Protein kinase domain-containing protein): acts upstream of or within, IMP PMID:10988293
- ANIA_08827 (Protein kinase domain-containing protein): acts upstream of or within, IMP PMID:10988293
- ANIA_00664 (Phosphoinositide phospholipase C): acts upstream of or within, IMP PMID:21770720

regulation of protein ubiquitination (biological process, GO:0031396)
- apyA (HECT-type ubiquitin ligase-interacting protein apyA): involved in, IGI PMID:15255903
- creD (HECT-type ubiquitin ligase-interacting protein creD): involved in, IGI PMID:15255903

regulation of proteolysis (biological process, GO:0030162)
- ANIA_02180: acts upstream of or within, IMP PMID:11102357; acts upstream of or within, IMP PMID:17226029
- ANIA_04255: acts upstream of or within, IMP PMID:17226029

regulation of secondary metabolic process (biological process, GO:0043455)
- mdpE: acts upstream of or within, ISS PMID:21351751
- pkaA: acts upstream of or within, IMP PMID:11156981
- ANIA_04562: acts upstream of or within, IMP PMID:22283524

regulation of secondary metabolite biosynthetic process (biological process, GO:1900376)
- palF: acts upstream of or within, IMP PMID:2037230
- palA: acts upstream of or within, IMP PMID:2037230
- esa1 (Histone acetyltransferase esa1): acts upstream of or within, IMP PMID:22882998
- steA: acts upstream of or within, IMP PMID:22829779
- ANIA_07252 (MAPKKK cascade protein kinase regulator Ste50 (AFU_orthologue AFUA_2G17130)): acts upstream of or within, IMP PMID:22829779
- palB: acts upstream of or within, IMP PMID:2037230
- ANIA_03422 (mitogen-activated protein kinase): acts upstream of or within, IMP PMID:22829779
- palC: acts upstream of or within, IMP PMID:2037230
- ANIA_04570: acts upstream of or within, IMP PMID:22783880
- flbA: acts upstream of or within, IMP PMID:9339347
- cclA: acts upstream of or within, IMP PMID:19448638
- fphA: acts upstream of or within, IMP PMID:20816830
- laeA: acts upstream of or within, IMP PMID:15075281
- fadA: acts upstream of or within, IMP PMID:9339347
- ANIA_04562: acts upstream of or within, IMP PMID:20935144
- fluG: acts upstream of or within, IMP PMID:9339347
- ANIA_08042: acts upstream of or within, IMP PMID:20219692; acts upstream of or within, IMP PMID:17616629
- brlA: acts upstream of or within, IMP PMID:9339347
- mpkB: acts upstream of or within, IMP PMID:22829779; acts upstream of or within, IMP PMID:18378656
- ANIA_02269: acts upstream of or within, IMP PMID:22829779

regulation of sexual sporulation resulting in formation of a cellular spore (biological process, GO:0043940)
- velC: acts upstream of or within, IMP PMID:24587098

regulation of spore germination (biological process, GO:1904359)
- ANIA_10138 (Tyrosine specific protein phosphatases domain-containing protein): acts upstream of or within, IMP PMID:25762568
- ANIA_04544 (protein-tyrosine-phosphatase): acts upstream of or within, IMP PMID:25762568
- ANIA_00914 (PPM-type phosphatase domain-containing protein): acts upstream of or within, IMP PMID:25762568
- ANIA_00129 (Protein tyrosine phosphatase Pps1, putative (AFU_orthologue AFUA_5G11690)): acts upstream of or within, IMP PMID:25762568
- ANIA_05722 (PPM-type phosphatase domain-containing protein): acts upstream of or within, IMP PMID:25762568
- ANIA_04896 (Protein-tyrosine phosphatase 2 (AFU_orthologue AFUA_3G10970)): acts upstream of or within, IMP PMID:25762568

regulation of sterigmatocystin biosynthetic process (biological process, GO:0010913)
- ANIA_05028: acts upstream of or within, IMP PMID:16420358
- ANIA_04570: acts upstream of or within, IMP PMID:22783880
- fphA: acts upstream of or within, IMP PMID:18291652
- fadA: acts upstream of or within, IMP PMID:9339347; acts upstream of or within, IMP PMID:9305634
- fluG: acts upstream of or within, IMP PMID:9305634
- ANIA_08042: acts upstream of or within, IMP PMID:17616629
- brlA: acts upstream of or within, IMP PMID:9339347

regulation of transcription by RNA polymerase II (biological process, GO:0006357)
- abaA: acts upstream of or within, IMP PMID:2655931; acts upstream of or within, IMP PMID:2823119
- flbB: acts upstream of or within, IDA PMID:17993569; acts upstream of or within, ISM PMID:17993569; acts upstream of or within, IMP PMID:21624998
- flbA: acts upstream of or within, IMP PMID:21624998
- stuA: acts upstream of or within, IMP PMID:9312029
- flbC: acts upstream of or within, IMP PMID:20624219; acts upstream of or within, IMP PMID:21624998
- brlA: acts upstream of or within, IDA PMID:8417986; acts upstream of or within, IMP PMID:2823119; acts upstream of or within, IMP PMID:2655931
- wetA: acts upstream of or within, IMP PMID:2823119

regulation of vacuole organization (biological process, GO:0044088)
- ANIA_03842: acts upstream of or within, IMP PMID:20534811

regulatory ncRNA-mediated gene silencing (biological process, GO:0031047)
- ANIA_01519 (RNA interference and gene silencing protein (Qde2), putative (AFU_orthologue AFUA_8G05280)): acts upstream of or within, IMP PMID:15545645

replication fork reversal (biological process, GO:0071932)
- rad5: involved in, ISS

response to light stimulus (biological process, GO:0009416)
- ANIA_10456: acts upstream of or within, IMP PMID:23408908

response to reactive oxygen species (biological process, GO:0000302)
- katG: acts upstream of or within, IEP PMID:11157957

response to starvation (biological process, GO:0042594)
- brlA: acts upstream of or within, IEP PMID:7894714

response to xenobiotic stimulus (biological process, GO:0009410)
- apyA: involved in, IMP PMID:15255903
- creD: involved in, IMP PMID:15255903

ribosomal small subunit biogenesis (biological process, GO:0042274)
- rps19 (Small ribosomal subunit protein eS19): acts upstream of or within, ISS PMID:1761226

ribosome assembly (biological process, GO:0042255)
- ANIA_03745 (Ribosome biogenesis regulatory protein): acts upstream of or within, IDA PMID:26117542; acts upstream of or within, IDA PMID:25855814
- ANIA_10200 (Ribosome production factor 2 homolog): acts upstream of or within, IDA PMID:26117542; acts upstream of or within, IDA PMID:25855814

secondary metabolic process (biological process, GO:0019748)
- ANIA_02064 (Carrier domain-containing protein): acts upstream of or within, NAS PMID:22228366
- wA: acts upstream of or within, NAS PMID:22228366
- apdA (Hybrid PKS-NRPS synthetase apdA): acts upstream of or within, NAS PMID:22228366
- ANIA_09244 (Carrier domain-containing protein): acts upstream of or within, NAS PMID:22228366
- ANIA_00016 (Carrier domain-containing protein): acts upstream of or within, NAS PMID:22228366
- ANIA_08910 (Polyketide synthase, putative (JCVI)): acts upstream of or within, NAS PMID:22228366
- mdpG: acts upstream of or within, NAS PMID:22228366
- ANIA_08105 (Carrier domain-containing protein): acts upstream of or within, NAS PMID:22228366
- inpE (Proteasome subunit beta inpE): acts upstream of or within, IEP PMID:22506079; acts upstream of or within, IGC PMID:22506079
- ANIA_02039 (Short chain oxidoreductase (CsgA), putative (AFU_orthologue AFUA_4G00910)): acts upstream of or within, IEP PMID:22506079; acts upstream of or within, IGC PMID:22506079
- AN6791 (Highly reducing polyketide synthase AN6791): acts upstream of or within, NAS PMID:22228366
- alnA (Highly reducing polyketide synthase alnA): acts upstream of or within, NAS PMID:22228366
- stcA: acts upstream of or within, NAS PMID:22228366
- ANIA_02040 (Cytochrome P450, putative (Eurofung)): acts upstream of or within, IEP PMID:22506079; acts upstream of or within, IGC PMID:22506079
- ANIA_02033 (FAD-binding domain-containing protein): acts upstream of or within, IGC PMID:22506079
- ivoA: acts upstream of or within, NAS PMID:22228366
- ANIA_00524 (NmrA-like domain-containing protein): acts upstream of or within, IEP PMID:22506079; acts upstream of or within, IGC PMID:22506079
- ANIA_03612 (Polyketide synthase, putative (JCVI)): acts upstream of or within, NAS PMID:22228366
- orsB: acts upstream of or within, IEP PMID:19448638
- orsA: acts upstream of or within, NAS PMID:22228366
- orsE (Dehydrogenase orsE): acts upstream of or within, IEP PMID:19448638
- ANIA_00607: acts upstream of or within, NAS PMID:22228366
- ANIA_06236 (Carrier domain-containing protein): acts upstream of or within, NAS PMID:22228366
- AN1598 (Cytochrome P450 monooxygenase AN1598): acts upstream of or within, IEP PMID:22506079; acts upstream of or within, IGC PMID:22506079
- AN1593 (3-hydroxy-3-methylglutaryl coenzyme A reductase AN1593): acts upstream of or within, IEP PMID:22506079; acts upstream of or within, IGC PMID:22506079
- ANIA_04827 (NRPS-like enzyme, putative (JCVI)): acts upstream of or within, NAS PMID:22228366
- bglD (Probable beta-glucosidase D): acts upstream of or within, IEP PMID:19448638
- ANIA_01680 (gluconokinase): acts upstream of or within, NAS PMID:22228366
- easA: acts upstream of or within, NAS PMID:22228366
- ANIA_00525 (Uncharacterized protein): acts upstream of or within, IEP PMID:22506079; acts upstream of or within, IGC PMID:22506079
- acvA: acts upstream of or within, NAS PMID:22228366
- aptA: acts upstream of or within, NAS PMID:22228366
- inpB (Nonribosomal peptide synthetase inpB): acts upstream of or within, IEP PMID:20952652; acts upstream of or within, IEP PMID:22506079; acts upstream of or within, NAS PMID:22228366
- tdiA (Didemethylasterriquinone D synthetase tdiA): acts upstream of or within, NAS PMID:22228366
- ANIA_02038 (Amine oxidase domain-containing protein): acts upstream of or within, IEP PMID:22506079; acts upstream of or within, IGC PMID:22506079
- afoG: acts upstream of or within, NAS PMID:22228366
- ANIA_10486 (Carrier domain-containing protein): acts upstream of or within, NAS PMID:22228366
- micA: acts upstream of or within, NAS PMID:22228366
- ANIA_10297 (Carrier domain-containing protein): acts upstream of or within, NAS PMID:22228366
- ANIA_10430 (Polyketide synthase, putative (JCVI)): acts upstream of or within, NAS PMID:22228366
- pkdA (Non-reducing polyketide synthase pkdA): acts upstream of or within, NAS PMID:22228366
- ANIA_02031 (Serine hydrolase domain-containing protein): acts upstream of or within, IGC PMID:22506079
- ANIA_02037 (NmrA-like domain-containing protein): acts upstream of or within, IGC PMID:22506079
- ANIA_00526 (Fe2OG dioxygenase domain-containing protein): acts upstream of or within, IEP PMID:22506079; acts upstream of or within, IGC PMID:22506079

secondary metabolite biosynthetic process (biological process, GO:0044550)
- mdpK: acts upstream of or within, IMP PMID:21351751
- dbaH: acts upstream of or within, IEP PMID:23001671
- tdiC (Probable NADPH-dependent quinone reductase tdiC): acts upstream of or within, IDA PMID:17704773
- mdpG: acts upstream of or within, IMP PMID:19448638
- pkfF (Dehydrogenase pkfF): acts upstream of or within, IMP PMID:23706169
- mdpL: acts upstream of or within, IMP PMID:21351751
- dbaE (Esterase dbaE): acts upstream of or within, IEP PMID:23001671
- pkfkB (Cytochrome P450 monooxygenase pkfB): acts upstream of or within, IMP PMID:23706169
- pkgB (Thioesterase pkgB): acts upstream of or within, IMP PMID:22510154
- mdpB: acts upstream of or within, IMP PMID:21351751
- pkfC: acts upstream of or within, IMP PMID:23706169
- dbaB (FAD-dependent monooxygenase dbaB): acts upstream of or within, IEP PMID:23001671
- fadA: acts upstream of or within, IMP PMID:9339347
- tdiE (Probable methyltransferase tdiE): acts upstream of or within, IDA PMID:17704773
- cicH: acts upstream of or within, IMP PMID:24244835
- pkdA: acts upstream of or within, IEP PMID:22506079; acts upstream of or within, IGC PMID:22506079; acts upstream of or within, IMP PMID:22510154
- tdiB (Indole prenyltransferase tdiB): acts upstream of or within, IDA PMID:17704773; acts upstream of or within, IMP PMID:17704773

septation initiation signaling (biological process, GO:0031028)
- ANIA_01545: acts upstream of or within, IMP PMID:25280816

sexual sporulation (biological process, GO:0034293)
- mpkB: acts upstream of or within, IMP PMID:17669651

sexual sporulation resulting in formation of a cellular spore (biological process, GO:0043935)
- phiA: acts upstream of or within, IMP PMID:14599891
- lreA: acts upstream of or within, IMP PMID:18291652
- ANIA_07296: acts upstream of or within, IMP PMID:11353817
- dbaH: acts upstream of or within, IMP PMID:23001671
- nudF: acts upstream of or within, IMP PMID:7612965
- ANIA_01359: acts upstream of or within, IMP PMID:22651396
- tmpA: acts upstream of or within, IMP PMID:16420356
- velB: acts upstream of or within, IMP PMID:18556559
- candA-C (Cullin-associated NEDD8-dissociated protein 1, C-terminal part): acts upstream of or within, IMP PMID:21119001
- ANIA_05028: acts upstream of or within, IMP PMID:15590815
- napA: acts upstream of or within, IMP PMID:23154967
- ANIA_07169: acts upstream of or within, IMP PMID:21642398
- ANIA_03387: acts upstream of or within, IMP PMID:14982628
- ANIA_04570: acts upstream of or within, IMP PMID:22783880
- ppoA: acts upstream of or within, IMP PMID:15590815
- candA-N (Cullin-associated NEDD8-dissociated protein 1, N-terminal part): acts upstream of or within, IMP PMID:21119001
- flbE: acts upstream of or within, IMP PMID:20817115
- samB: acts upstream of or within, IMP PMID:8889518
- ANIA_02919: acts upstream of or within, IMP PMID:23840895
- esdC: acts upstream of or within, IMP PMID:17977758
- ANIA_01222: acts upstream of or within, IMP PMID:22561085

shamixanthone biosynthetic process (biological process, GO:1900793)
- mdpG: acts upstream of or within, IMP PMID:21351751
- xptC (Dehydrogenase xptC): acts upstream of or within, IMP PMID:21351751
- napA: acts upstream of or within, IMP PMID:23154967
- xptA (Xanthone prenyltransferase A): acts upstream of or within, IMP PMID:21351751

short-chain fatty acid catabolic process (biological process, GO:0019626)
- ANIA_01303: acts upstream of or within, IMP PMID:16682457
- ANIA_05916: acts upstream of or within, IMP PMID:15554960
- ANIA_07050: acts upstream of or within, IMP PMID:16682457
- ANIA_01425: acts upstream of or within, IMP PMID:16682457

siderophore biosynthetic process (biological process, GO:0019290)
- sidA: acts upstream of or within, IMP PMID:12828635

signal transduction (biological process, GO:0007165)
- fadA: acts upstream of or within, IMP PMID:8895563

sister chromatid biorientation (biological process, GO:0031134)
- spc24 (Probable kinetochore protein spc24): involved in, ISS

small GTPase-mediated signal transduction (biological process, GO:0007264)
- ANIA_03842: acts upstream of or within, IMP PMID:20534811

spermidine biosynthetic process (biological process, GO:0008295)
- ANIA_00687: acts upstream of or within, IMP PMID:12410837

sphingolipid biosynthetic process (biological process, GO:0030148)
- ANIA_00640: acts upstream of or within, IMP PMID:16394102; acts upstream of or within, IMP PMID:17409079
- ANIA_04991: acts upstream of or within, ISA PMID:10102364; acts upstream of or within, IMP PMID:10102364
- tsc10 (3-ketodihydrosphingosine reductase tsc10): involved in, ISS
- ANIA_03728: acts upstream of or within, ISA PMID:11509663; acts upstream of or within, IMP PMID:11509663

spliceosomal snRNP assembly (biological process, GO:0000387)
- cwc2: involved in, ISS

spore germination (biological process, GO:0009847)
- ganB: acts upstream of or within, IMP PMID:15280244; acts upstream of or within, IMP PMID:15944355
- ANIA_05666: acts upstream of or within, IMP PMID:10220889
- rasA: acts upstream of or within, IMP PMID:10835388; acts upstream of or within, IMP PMID:8035812
- prt1 (Eukaryotic translation initiation factor 3 subunit B): acts upstream of or within, IMP PMID:10835388
- camA: acts upstream of or within, IMP PMID:1584213
- ANIA_04501 (14-3-3 domain-containing protein): acts upstream of or within, IMP PMID:12023078
- ANIA_07030 (Protein kinase activator Bem1, putative (AFU_orthologue AFUA_4G04120)): acts upstream of or within, IMP PMID:15588991
- cyaA: acts upstream of or within, IMP PMID:12046590
- pkaA: acts upstream of or within, IGI with AspGD:ASPL0000107928 PMID:21210869; acts upstream of positive effect, IMP PMID:12046590
- AN6010: acts upstream of or within, IMP PMID:10835388
- flbC: acts upstream of or within, IMP PMID:20624219
- calA (Secreted thaumatin-like protein calA): acts upstream of or within, IMP PMID:17703972
- ANIA_08800 (cysteine--tRNA ligase): acts upstream of or within, IMP PMID:10835388
- ANIA_10353 (serine--tRNA ligase): acts upstream of or within, IMP PMID:10835388

sporocarp development involved in asexual reproduction (biological process, GO:0000905)
- phiA: acts upstream of or within, IMP PMID:14599891
- ANIA_07487: acts upstream of or within, IMP PMID:18005099
- ANIA_07030: acts upstream of or within, IMP PMID:18234530
- stuA: acts upstream of or within, IMP PMID:1516832
- ANIA_10148 (CHORD domain-containing protein): acts upstream of or within, IMP PMID:15302831
- fluG: acts upstream of or within, IMP PMID:1508186
- brlA: acts upstream of or within, IMP PMID:17030990; acts upstream of or within, IMP PMID:8508769

sporocarp development involved in sexual reproduction (biological process, GO:0000909)
- AN0641: acts upstream of or within, IMP PMID:23480775
- ANIA_08261: acts upstream of or within, IMP PMID:9670015
- ANIA_05457: acts upstream of or within, IMP PMID:14622412
- steA: acts upstream of or within, IMP PMID:22829779; acts upstream of or within, IMP PMID:10792717; involved in, IMP PMID:10792717
- ANIA_07252: acts upstream of or within, IMP PMID:22829779
- pyrG: acts upstream of or within, IMP PMID:23633078
- candA-C: acts upstream of or within, IMP PMID:21119001
- ANIA_03422: acts upstream of or within, IMP PMID:22829779
- ANIA_05156: acts upstream of or within, IMP PMID:15247298
- fphA: acts upstream of or within, IMP PMID:16243030
- aroC: acts upstream of or within, IMP PMID:12589442
- candA-N: acts upstream of or within, IMP PMID:21119001
- fadA: acts upstream of or within, IMP PMID:10523303
- ANIA_00082: acts upstream of or within, IMP PMID:16467480
- sfaD: acts upstream of or within, IMP PMID:10523303
- preA: acts upstream of or within, IMP PMID:15341643
- ANIA_01222: acts upstream of or within, IMP PMID:22561085
- gpgA: acts upstream of or within, IMP PMID:15944346
- mpkB: acts upstream of or within, IMP PMID:21717328; acts upstream of or within, IMP PMID:22829779
- ANIA_02269: acts upstream of or within, IMP PMID:22829779

sporulation resulting in formation of a cellular spore (biological process, GO:0030435)
- vosA: acts upstream of or within, IMP PMID:17912349

starch metabolic process (biological process, GO:0005982)
- ANIA_08953: acts upstream of or within, IEP PMID:17031028; acts upstream of or within, IMP PMID:12420145
- ANIA_02016: acts upstream of or within, IMP PMID:11318101
- ANIA_03402 (CBM20 domain-containing protein): acts upstream of or within, IEP PMID:17031028
- ANIA_02017 (Alpha-glucosidase): acts upstream of or within, IEP PMID:17031028; acts upstream of or within, IMP PMID:12420145
- ANIA_03388 (Alpha-amylase): acts upstream of or within, IEP PMID:17031028
- ANIA_10420 (Alpha-glucosidase): acts upstream of or within, IEP PMID:17031028

Organism: Aspergillus nidulans FGSC A4
